# regulation of caveolin-mediated endocytosis

Organism: Homo sapiens
Source: Gene Ontology annotations
Aspect: biological process
Evidence codes: IMP mutant phenotype

Any process that modulates the frequency, rate or extent of caveolin-mediated endocytosis.

Genes annotated directly (1):
- SRC (SRC proto-oncogene, non-receptor tyrosine kinase): involved in, IMP PMID:21724833

Further genes annotated to more specific terms (6):
CAV3, CLN3, NEDD4L, ITSN1, PROM2, UNC119

Identifier: GO:2001286
Synonyms: regulation of caveolae-dependent endocytosis; regulation of caveolae-mediated endocytosis; regulation of caveolin-dependent endocytosis
Parent terms: is a regulation of endocytosis; is a regulation of vesicle-mediated transport
Regulates: regulates caveolin-mediated endocytosis
Child terms with annotated genes: negative regulation of caveolin-mediated endocytosis (2); positive regulation of caveolin-mediated endocytosis (4)
